Organism: Homo sapiens
Source: DGIdb

Targets (5):
- BRAF (B-Raf proto-oncogene, serine/threonine kinase): inhibitor; GuideToPharmacology, JAX-CKB
- LCK (LCK proto-oncogene, Src family tyrosine kinase): inhibitor; GuideToPharmacology
- NRAS (NRAS proto-oncogene, GTPase): JAX-CKB
- RAF1 (Raf-1 proto-oncogene, serine/threonine kinase): inhibitor; GuideToPharmacology
- SRC (SRC proto-oncogene, non-receptor tyrosine kinase): inhibitor; GuideToPharmacology

Compound: CCT241161
